GO term: lactate catabolic process
Species: Arabidopsis thaliana
Database: Gene Ontology annotations
Description: The chemical reactions and pathways resulting in the breakdown of lactate.
Identifier: GO:1903457
Synonyms: lactate breakdown; lactate catabolism; lactate degradation
Parent terms: is a lactate metabolic process; is a monocarboxylic acid catabolic process
Aspect: biological process
Evidence codes: IBA biological aspect of ancestor

Genes annotated directly (1):
- AT5G06580 (FAD-linked oxidases family protein): involved in, IBA
